Organism: Gallus gallus
Source: Gene Ontology annotations
Aspect: molecular function
Evidence codes: IBA biological aspect of ancestor; IEA electronic annotation

Genes annotated directly (2):
- PPIP5K1 (diphosphoinositol pentakisphosphate kinase 1): enables, IBA; IEA
- PPIP5K2 (diphosphoinositol pentakisphosphate kinase 2): enables, IBA; IEA

GO term: 5-diphosphoinositol pentakisphosphate 1-kinase activity
Catalysis of the reaction: ATP + 1D-myo-inositol 5-diphosphate pentakisphosphate = ADP + 1D-myo-inositol bisdiphosphate tetrakisphosphate.
Identifier: GO:0033857
Parent terms: is a diphosphoinositol pentakisphosphate kinase activity
